Gene set: CTCF_liver_mm9_1 (part 2 of 2)
Species: Mus musculus (genes given as human orthologs)
Database: Harmonizome dataset ENCODE Transcription Factor Binding Site Profiles
Set type: transcription factor binding site profile
Association: gene-transcription factor binding site profile associations by binding of transcription factor near transcription start site of gene in cell line
Measurement: transcription factor DNA-binding by ChIP-seq

Genes, continued:
FGB POLR3A MAP3K9 NT5C2 LRRC41 B9D1 TBC1D2 ITGA8 CD96 ANKRD39 THEM6 NPHP3 CCR10 H4C6 HYI AMZ2 LRRC24 RNF181 FOXQ1 MED12L PPOX SNORA16A EHD3 ATP8B1 GALT
TTC21B GADD45G NRTN DAPK2 DNAH2 MYOM3 RGMA SCO2 GBP3 GAB1 NEK7 MCIDAS FDXACB1 OPN5 JADE2 BARX2 LPCAT3 NADK PDZD9 CFAP276 URAD CRYBB3 VMO1 CADPS2 ATOSB
MGAT4B RFC4 SHANK1 OXLD1 SLC35B1 IKBKG MRGPRE P4HA1 ARF6 MORF4L1 BID ADPRHL1 CSHL1 PTP4A2 DTX3L SORT1 HSD17B8 POC1B EXOC8 DENND4B PRLHR ARRDC3 WDR81 CSDC2 RCAN2
ANKRD33 PPFIBP2 KCNG1 PUF60 C10orf90 PPP2R5B AHCYL1 EDN1 IL17RC KLHL22 ADRA1D EID2B FANCL PCED1B DOP1B GCH1 VPS26A NOP10 KLHDC9 FREM2 MIR129-1 SMAP2 PIK3C2B IFFO1 EPPIN
CEMIP2 KMT5B REPIN1 MUS81 MAP4K5 NUDT8 ZFR2 FNDC10 DALRD3 GNA14 VPS18 PIGQ SLC25A23 TANGO6 FXN NOTUM PTPN12 SPSB2 PRMT9 IGFBP7 CABP2 ATOH8 MARCHF9 RHOG CHSY3
CNFN EHBP1L1 CCDC142 CRYBG1 ILDR2 SBF1 EML4 VWCE SFXN3 COL9A2 SLC27A4 NPR1 ADAM17 MTTP CCDC9B CHMP7 N4BP2L2 TRAF6 ANKRD46 SUPT16H METTL27 SELENOI YJU2 SPAG1 APOA5
SEC31B CENPC STIM1 TMEM50A DDX41 FGFRL1 PPARD THNSL2 S100A13 TPR TGFA GLTP TUT4 THUMPD1 CORIN DNAI1 PLEKHO1 ARRB2 RASGRP1 PRKAB1 SYT12 UBE2O GPAA1 TMEM131L MGST3
SLX1B GREB1L RRBP1 MEG3 ITM2C PCDHB17P PLEC THBD NUDT1 KAT2B TMEM51 WDR18 ESCO1 NME6 ESR2 MAP3K5 C12orf56 MFSD8 CNN2 MIR200C MRPL30 TP53RK RTN4RL1 FAAP20 MYO3B
PARD3 PCDHGB3 AIFM3 METTL21A EOMES SLC1A4 TONSL SH3RF1 KRT78 APEX2 DRC10 NDUFAB1 LPAR1 TP53INP1 PLS3 TSR1 BHLHE40 NRIP1 C1QL3 TFAP4 ANAPC2 CTBP1 TSSK3 PPIP5K2 GTSF1L
LRRC8C LGI4 ATF3 OCEL1 MTRES1 HMGCS2 PRKAG3 AHRR CYB561 MARS1 SEMA3D ANKRD35 OR52N4 PDK2 LYL1 TBCB ZBTB7B UNC45A MANEA NCOA5 ELF3 CRLS1 CAB39L BACE2 FAM161A
SUMO3 KLF1 MATN2 PRPSAP1 BCLAF3 NAT8 GOSR1 CREG2 ANGPT1 CYB561A3 LTB4R OAT ABHD18 RUFY2 CAPN5 PDGFRA TMOD1 FBXO17 SMPDL3B UBXN6 B4GALNT1 ELAPOR1 TRIM8 POLD2 JAGN1
LLGL1 CCDC38 WDR70 TOMM5 PABPC4 PCDHB3 PIGC KCNB1 CACNB3 MAD2L2 PAFAH2 WBP2 MAPT PFKFB1 FBXL15 TJP2 DAND5 DRC3 PHKG1 SNHG7 NKX6-1 NAT14 PLXNA1 RBP7 MYCL
KLHDC3 PDXDC1 CPEB3 PLPP6 PTPRM EFR3A MORN2 DNMT3L ADAR MIR191 PSMB4 ATP9A FAM241B CHRM4 LRCOL1 MS4A10 PAXBP1 RAB12 CALCB ZBTB10 U2AF2 FOXA3 MIOS COMT SYBU
KIF23 MIR1247 CCNC NUDT5 GGA1 MATCAP1 CFAP184 DLX3 AXIN1 USP51 RNF126 HCN3 ATP6V1A NT5C1A PLEKHG4 USP43 GLIPR2 VTI1A CEBPA CDK5R1 BEST1 DNPEP SNORD99 COQ2 ZHX2
RYR2 MISO1 RPS6KA3 RMND5A TSHR PRAG1 RAB5IF TSPYL1 CACNG2 TREX1 SLC2A13 TASP1 DDX46 AKR1B1 GBE1 TTC39C CNNM4 CIROZ H2AC11 API5 RPL11 SRGAP1 TLE1 TMEM141 DNLZ
ST3GAL1 MARCKS ASIC1 VPS50 TRIB3 CFAP299 PTPN2 FOXD2 LRWD1 LAP3 ABCB8 TCP11 ERCC1 SP1 PPA2 ALKBH7 TIPE2 RPL32 CDH22 LYZL4 TESK1 SYNJ2 AAAS ZNF710 SUOX
CTXN1 PLK4 ATOSA CCDC137 TRMT10A BTBD18 TIRAP CEP70 NEAT1 EXO5 RIPOR3 ABHD5 ATP5F1C ORAI1 ERH LRIG1 C1S KCNJ11 TCAF2 FABP12 HNRNPH1 NDUFAF4 SPINT2 MIR149 TLE3
YBX2 OCM PCID2 ATCAY CDH23 APBB2 SLC37A1 SLC13A5 CBL METTL17 ARMC7 GZF1 TAF15 CARS2 SLC44A3 ARPC5 SECISBP2 TAF1C SLC33A2 BLVRB IRF5 MUC1 RHOC PLCB3 ERMP1
DHRS7B AFTPH KPNA6 CDK9 NIT2 MC3R SERINC3 NFKB2 PDLIM7 SNED1 SCN5A VPS16 TGFBR3 SNCB SLC5A6 PPIF ELAVL4 RASGEF1A BRWD3 PIP5KL1 ZNF341 CSF1 TCIM TENT5B IQSEC1
NR2F2 CREBBP SCT GATA6 ZFP64 HSCB CDC26 IAH1 JAK2 ADNP CCNB1 IL3RA NFX1 DRD4 AFMID AP5B1 ATOX1 FZD8 FBXO34 INA DPYSL5 GCG ICAM2 SLC39A13 CYP19A1
CYB5R3 COL6A2 BRK1 ATXN1 CRB2 TMEM82 RAPGEF3 ENC1 WDR45B NOMO1 MYO5B RPL7L1 SLC38A2 ZNF697 PPP1R3B TRPM5 EPHB3 HIRA ACCS ACE PIGW NCBP3 RGS14 PTS NDUFAF2
PCNT MTDH TOR2A TMCC2 LINGO2 MTMR9 DAP3 FCHO2 EXTL3 ACBD4 B3GALNT1 NCEH1 ACAP2 THRAP3 UXT TTC34 PPY SLC46A3 DAGLA EZH1 RMP64 SNX19 TSSK6 MSANTD1 SOCS1
SH2D4B PINLYP EEF2KMT FAM50B RPS14 KRTAP10-7 RGS6 ITGA2 B4GALT6 LRRN3 MRPS23 LTC4S ABLIM3 FPGS JUP MAFF FRA10AC1 EHHADH COX14 PIGO NOG VGLL4 B3GAT2 PCDHGA5 DST
UNC13D ACKR3 ILF3 EEF1E1 MBNL3 RGL3 ACVR2B TANGO2 UBR5 HOXD12 FGF7 ZNF704 UTP25 TPT1 COPS5 PPP2CB RBIS ADAM12 ACTB PGAP6 FEZF1 CPNE4 SLC5A11 EXT2 UBE2Q1
TAP2 DCAF4 FLOT1 NPDC1 RPL38 SNX18 MAFA MRPS26 MIR1199 PAWR HOXA10 RND2 MMP17 PTH2R CYP1A1 SLC25A47 UCK1 KDM6B DUS4L MRM2 SPAG7 USF3 TSLIG3A H2AC25 WDR41
GSTP1 ALDH8A1 NDUFA3 ABT1 RPS3A TBC1D10B CYP1B1 P2RY6 CROCC MTHFD1L SPSB4 KIAA1549 EGLN3 NFATC1 ARID2 DUSP23 BOLA2 ADRA1A CCNA2 HPDL CEP170B ZBTB42 HNRNPDL CXCL2 NTNG1
TMEM278 ARHGAP29 FAM151B LATS1 ATP11A CAMK2D TAPBP WASF1 SLC25A22 LRRC42 SLC17A7 C1orf52 SOCS3 RHOBTB1 TESK2 LMTK2 RNF139 DIO3OS LAMC1 ACVR1 ELOVL2 RNF207 ATAD1 TM9SF2 STOX1
AVL9 ZFTA SPICE1 CARM1 SLC61A1 TMEM176A CNKSR3 RWDD3 FHIP2A MARCHF7 MIR141 ACSS2 RIPK1 STAT6 RAB2B MRPL4 PTPRU TDRD12 DIPK2A ZNF664 ABTB1 RNF214 ATXN1L DUS3L YPEL5
PIK3AP1 ARRB1 GJB2 KMT5A PGA5 CPE ANKLE1 PRR5 SGCE FKBP10 NDUFAF6 LMO1 SNHG12 VPS4A OGFOD2 IRGQ SNAPC5 SAAL1 TAAR9 KIAA0040 TAF3 SCGB3A1 TOMM40L TMEM92 CRACR2B
PLEKHB1 CACNA1S QKI STAU2 CUX1 ARHGAP39 H3-3A ZNF219 SLC24A4 ALS2 CUEDC1 FADS3 DYNLT5 DRC8 SNORD83B AMIGO2 VEGFC ATG12 CREB3L1 CORO2B HADH CMTM6 RBM15B YIPF1 DNAJC11
PHF1 NDUFA6 PRR13 SAMD4A SLC38A7 SLC16A11 TSPAN1 UCHL3 SDC1 SOS2 RDH14 HTR1A CPZ TCERG1 HYCC2 FBXL16 VIM MYOZ1 AARS2 NT5C CHD1L DUT RRAGA SNORA61 NDUFB7
LOC100505767 ADSS2 DVL3 FSD1L OR6S1 PTPRE H2AC13 ADGRA3 ESS2 ST6GALNAC2 FUT8 BBS1 FUT7 RASSF5 ARPC3 ZNF32 EPS15L1 CHST2 SPRY1 MRAP SUFU FRY TSEN2 CHEK2 HRK
HCRTR1 MMGT1 SFR1 RPGR MRPL33 XRCC5 CCDC122 TWSG1 EPS8L2 MAPK14 CCNG2 GALNT10 SLX9 FBXO6 MLF2 ASF1B THBS1 ROR1 RHOU SPRYD4 EPB41L4A ALDOA TNFAIP3 FMNL3 ZNF786
AMH DISP2 ATP5ME DDX47 DIAPH1 ACCSL LAMA5 CPSF7 C1R PCED1A APOB DNER EDARADD GPR88 PPP3R1 EPS8 NUDT17 ZC2HC1C NKD2 RGS9 AGPAT3 CPSF1 CHPF DDX18 MAGIX
MIF4GD ANKH PGCKA1 GLB1 MTHFD2L LY6K TMC7 HYCC1 TM7SF2 AURKAIP1 BAK1 CCDC73 GIMAP8 TMEM67 ADCK5 PPP1R13L TRRAP CRH PXYLP1 CFTR TMPRSS9 FGFR2 ZFP91 QTRT1 TTLL4
GPR108 HSD17B6 ADRM1 MCM3AP ZNF593 PCDHGB7 MAP1LC3B RAC3 CD300LG FOXC1 ACTR1A MRGBP AGAP1 ARHGAP42 DDR1 POGLUT2 PHYKPL RABAC1 NOXA1 MIR484 FGG ALPL TMED4 TBX6 EIF2S1
DGCR6 EXOG CDK6 CACYBP EFCC1 ZNF595 LRRC71 MED4 MTNR1A PGAM5 SPNS2 PLPP5 TMED3 RMC1 NKIRAS2 SMARCD1 FAM220A POU2F1 WDFY2 RPL13A C1RL MSL3 MCM9 ZFHX3 ELF4
DUSP1 TMEM171 MYRF TIMM21 SCAF11 FBXL9P VPS36 RNF149 MED13 TMEM232 MIR718 MIR762 DNASE1L2 FBXL7 PINK1 FIGNL1 MRPL34 FOXA1 CERK TMCC3 NECAB1 SEPTIN7 EFNA1 STRA8 OXTR
ANKRD13D COG2 DDIAS STOML1 RTN4R ZFC3H1 CSGALNACT1 CABLES1 CYBC1 MARF1 PDGFA MIR425 S100A6 ZNF560 SAMD4B ANKRD2 SLC47A2 GDNF MAPKBP1 GNAI3 HSPB9 CRIPTO SPAG6 CUTC HIBADH
UACA RFC3 IQUB TRAPPC3L MTARC2 TJP3 NIPSNAP2 LRRC36 STIMATE LMCD1 BCL2L1 ANGPTL6 HMGN5 FAM171A2 PTPRJ SARS2 HTR1D ADORA2A MPP2 ERAP1 ACRBP ERICH2 PLEKHG5 WNK1 DPY19L1
ELAC1 OTUD1 DUOXA1 FBXO33 TPPP3 SMPDL3A SLC9A1 PDZD7 GSTM1 MIR122 YIPF6 WDR5 NME1 COMTD1 IFITM3 IL27RA ARHGEF5 LRIG2 CRY1 COX6A1 PGAP2 DUSP10 GRN UQCC5 NCAPG
FAM149B1 HBQ1 CCDC106 OCRL WIPF2 AIP SLCO5A1 GFM1 KCTD11 CPED1 DIP2A ATL1 C8orf82 MRPL50 ST6GAL1 PRP4K FBXO43 DNAJB9 DHRS7 PTMS UQCRH RDH10 EXD1 TRMU ADHFE1
ABCC5 CWF19L2 AZI2 RWDD2A CRTAP RFFL DTYMK PIK3R5 H2BC3 SORL1 CDC40 SLITRK5 CCNY ADCY2 CDK5RAP1 TPM1 WNT16 ABRAXAS1 ALDH7A1 TRIB1 THCYTX STK40 DIDO1 MTFMT GHR
PLBD2 FAM171B COIL DPH7 DVL2 PIPOX DNAJC22 NDUFAF3 GRB14 PTPN7 MYLIP ZNF251 PPARA ZNF280B HSD17B14 FOSL2 ABCD1 C1orf50 TELO2 NUP210 PGM3 LRRC45 MAP3K15 ZBTB39 S100A1
PCYOX1L TRPC4 CADM1 CDC42EP4 B3GNT9 GYG1 MN1 FYB2 NABP2 TMEM221 RRAGB SDAD1 MTF1 APOL2 CD55 UCKL1 ASCL5 BLTP2 ENTPD7 GABBR2 PLPP2 NYAP1 SCRT1 LRP1 ZYX
ANKRD6 MBTD1 EXOSC8 C2CD4B DDX24 ITGA10 LIMD2 MDM2 GYS1 TOR1B SRD5A3 HTRA3 PCDHGA11 RRM2 C2orf42 NRXN2 DHTKD1 CTSO RHOQ MFSD6L MYO19 H4C14 TK1 FAM78B AFAP1L2
SBDS UGGT2 NTRK1 CASTOR1 B4GALT7 ARL5C MAZ MIR18A COL14A1 DHX8 MAP2K7 SYNGR2 CASKIN2 RPS20 CIMIP5 ADAMTS17 TPGS1 SCGB1C1 PSMC6 TRIM31 MAP1A PXMP2 MBD1 NKAIN2 SLC39A8
DUSP28 CRYZ CLPB CDS1 CNNM2 GPR39 ZNF3 KMT2E RUSC2 RAMAC JRK SFRP2 RPL18A KCNH1 TMTC2 TMEM62 DRC12 IL22RA1 FMOD SETBP1 IGFBP3 FAM43A SPNS1 PAGR1 KRTCAP2
SDHAF2 CORO2A AGO1 HTRA2 AP3M1 NIFK NEURL1 SLC12A9 ELFN1 SNAI2 CTHRC1 DIPK1A CDIPT RPS6KA5 FLRT3 GAREM2 ABCA2 RNF34 RSF1 SLC41A3 ATP11C SUDS3 GOT1L1 RNPS1 ATG16L1
ZCWPW1 FOXS1 PPP1R9B ENDOV OSBPL3 GULP1 H6PD TMEM170A BSG ZNF398 FNDC9 MTCL2 CTDSP1 AMOTL2 UBE3C SNX15 FBXO3 SLC7A2 ADAMTS1 NPEPL1 WNT1 SRRM4 ARK2N RNF144B UCHL5
HUNK AKT1 CAB39 USH1G ASPNAT CCT7 FIG4 C22orf23 ZCCHC4 ZFTRAF1 CORO1C LIF STX3 CDC50B PTTG1 SMIM8 RPP14 OLFML1 PTPRR SLC36A1 CEACAM1 IRS2 DOK4 RPLP0 ZNF362
YIF1A TIPARP ARL8B POC1A NIBAN3 SNX22 COBLL1 MIR759 LGR5 RHOF KIDINS220 MC1R RPRD1A TAMM41 CEBPB FOXL2 RAB37 HARS1 SLCO3A1 STXBP4 SNX11 DAZAP2 SLC22A7 SWSAP1 WWC1
CSMD3 LETMD1 BMS1 SYT8 BMP1 TLR2 CLCN3 RBM14 SWI5 TMED2 SDK1 TOMM22 ARF5 MIR3960 INSYN2B GCLC GRM8 HSD3B7 ZNF444 PLCL2 MIPEP GPR153 STUM MMP15 FBXO11
FBXO30 CHMP1A QPCT PCDHGB4 GATB MRPL40 GINS4 TEKT4 PNPLA5 PRMT3 FUCA1 EIF5B PDE4A NRP1 SETD7 BIVM MLH3 PIM2 MIR2861 PRSS48 STEAP1 FNBP1L CCIN TMPO DNASE1L3
MAP7 UBE2I HTR6 BYSL NLE1 BSND FAM222A MIEN1 CD6 PTPN6 FBXL22 PRSS50 LRMDA TPD52L2 IDH3G CFAP68 VTA1 RTBDN PIK3R1 SSR4 SLAIN2 GOT2 TLCD1 CR1L TECR
BCL2 LYRM7 ALCAM SHCBP1 IQGAP2 TSPAN9 CEP162 GASK1B CIART MEGF10 RHOT1 PTPRF SYMPK TCHP CIPC SIK3 TRAPPC5 NUF2 AMN MYBL1 KLHL2 RPS4Y2 GC EPN2 DAZL
HHIPL1 MBD4 ARL2 TRIP10 PNP ERCC8 EIF2B4 TRIO DHX58 AGO2 NDRG3 ZNF639 SLC7A10 PCBD2 VARS2 MYO1C KCNN2 PCSK7 CYP2E1 RPS29 PKM PTPRT HAS2 C1QL4 RPS4X
CYP27B1 AP4E1 LGR6 RDH13 FOXRED2 WFIKKN1 SNORD110 UBE2QL1 TSEN54 GPRC5B GOLGB1 LIN9 MED15 PHLDB2 GMFG AZIN1 CCDC88C KAZALD1 GAD1 TTI2 SNORD52 MPC1 PSMD6 SNX16 H2BC11
DPY19L4 CLCN2 F3 SPR CNPY1 HIC1 PNPLA3 EGR2 YARS2 FAM32A TEDC1 WWTR1 NR2C1 P3H4 CAPN2 TMEM98 RHOT2 RWDD2B SCNN1G NBN ZBTB34 TMEM106C GPR107 BAMBI SLC35G3
ZBTB33 BRD7 PXDC1 DUSP16 GCLM ARL4A DTL TBL1X FITM2 UGT3A2 TATDN3 CALCA PRPF4 SEMA5A TRIM46 PTGDR2 TIMM8A THAP7 PTMA UGT2A3 HAUS8 TRMT1 TMOD4 MUM1 KDM3B
CA2 ALG10B DEPDC7 GPX8 RNF11 SVIL MGAT5B APP SORCS2 ESPN PIGL PRPF40B C1GALT1 SYNE2 NAGPA ZNRF1 SOWAHB SCAP TRAM1 PARP9 BMP4 LRP4 NXPH3 RINT1 SLC50A1
NPTXR ZDHHC6 ELMO1 MCHR1 ARRDC1 SMARCC2 LIMK2 KLHL25 UIMC1 RPP30 APOLD1 PCDHGA10 MTUS2 CRBN INAVA LYZL6 RAB11A PCDHGB6 MEAF6 LRRC4C GPR150 UBR3 METTL24 DCDC2 NEK5
HOXA5 TBC1D7 MRPS16 CABP1 SNORD1C PRMT2IP TSTD3P RNF216 REPS1 PRRC2C XBP1 AKIRIN1 CYP2W1 ALOXE3 ZSWIM7 FAM89B MMP14 CYB561D1 LHFPL7 ATPSCKMT DLGAP4 GRIN2C DHX34 INTS14 BBC3
RASGRP2 ITGA4 GORASP2 CENPI RPS17 NPAS4 SPTY2D1 CXCR4 SACK1E SLC44A4 PTPRVP MIR19A ARHGAP19 FBXO42 SNORA17A ADGRF3 EVA1C GNL3L LDLRAD4 LRRTM3 LRRC59 NHEJ1 CILK1 FAM178B PVALB
APBA1 GFRA4 EDRF1 C12orf42 CHRNG COX19 CCDC110 GRHL1 PSMD11 MRPS33 TRIM65 BBS10 FAM156A MESP1 APMAP TCF25 RPL36 CENPS MTFP1 AGFG1 PPP4R3B CDH24 ACHE NDUFV1 ATXN3
NACC1 FAM187B ZFX LAMA1 TMEM138 PMM1 MFHAS1 PLEKHG2 TMEM250 PHLDB1 CTC1 ZBED3 C15orf40 SETD2 ADCY7 INHBB PRCP SYNM B3GNT7 TEX261 LSM2 LURAP1L MROH5 ADRB3 DECR2
AVPR1A PFDN4 PPP1R14B CNTNAP1 CNN3 NCAM2 TIMM22 RBPJL TP53 CEMIP BCL9L GDF5 DOCK8 ANKRD40 MPND REXO1 EBF2 THUMPD2 SH3GL1 CCDC92 MIS18BP1 CAMK1D IDH1 FRMD6 CCR4
TAT ESAM CCBE1 TPD52L1 IRS1 TMEFF2 GLIS2 DLK2 SLC5A5 ECHDC2 AMDHD1 CCDC83 TADA2B DISC1 NHLRC1 ZNF253 ALDH16A1 HOXA3 YKT6 SSTR4 VEGFA FBL MARK4 ARL5B SLC25A38
MIR145 SPATA20 XYLB HS3ST3B1 TMEM201 ZNF462 PATZ1 KMT2A NPPC DENND2B ADSS1 SLC25A5 TAFA2 TMEM150A FAM124A TSC22D2 ITGB4 RAB13 NAE1 MXD3 UTP18 MAPKAPK5 ALKBH4 SIX5 GADD45A
COMMD1 FLNB ITGA9 C19orf12 SP5 ENTPD2 TSC22D3 MME ANKRD11 BTBD6 DHRS9 DNAH1 EDAR AJAP1 MEX3B GAA RFTN1 PCGF1 GRIK4 DDO CMYA5 NHP2 PCDHAC1 CTBP2 INHBE
TMEM242 TMEM11 NXPH1 SNORD32A DEAF1 RFLNB THAP2 NEMP1 GSTO2 SELENOM BEND3 RBM28 TNS2 EEF2K LIAT1 FIMP1 SAA3P SHROOM1 BRI3BP GABPB2 AMFR POLE MCPH1 ZDHHC18 INTS10
ARFGAP1 CYC1 GSK3A MIR130A LRRK1 FUNDC1 SGSM2 RPP21 PLXDC1 GPR157 SLC52A2 HEXB CDH2 SNX21 PDS5A FOXO6 SMIM5 MYCN SMYD3 ALG5 ERLIN2 WNT7B UBE2D2 DDB1 KIF13A
MAPKAPK3 IRAG1 SP3 KCNG3 DNM1 KDM7A ATMIN INPP1 ELN FHIP2B ACOT11
